GO term: histone H4 reader activity
Species: Aspergillus nidulans FGSC A4
Database: Gene Ontology annotations
Description: A histone reader that specifically binds either to an unmodified histone H4 or a form modified by a post-translational modification on a specific residue. The most common PTMs on histones are methylation, acetylation and phosphorylation.
Identifier: GO:0140008
Parent terms: is a histone reader activity
Child terms with annotated genes: histone H4K12ac reader activity (1); histone H4K16ac reader activity (1)
Aspect: molecular function
Evidence codes: IEA electronic annotation

Genes annotated directly (1):
- ANIA_02278 (putative RSC complex subunit (Sth1)): enables, IEA

Further genes annotated to more specific terms (1):
- gcnE (histone acetyltransferase GCN5)
